Ala-tRNA(Thr) deacylase activity
Macaca mulatta, Gene Ontology annotations

Catalysis of the reaction: L-alanyl-tRNA(Thr) + H2O = tRNA(Thr) + L-alanine + H+.

Identifier: GO:0106105
Synonyms: L-alanyl-tRNA(Thr) deacylase
Parent terms: is a aminoacyl-tRNA deacylase activity
Aspect: molecular function
Evidence codes: IEA electronic annotation

Genes annotated directly (1):
- DTD2 (D-aminoacyl-tRNA deacylase 2): enables, IEA
